horizontal commissure
Danio rerio, Alliance of Genome Resources curated wild-type expression

Identifier: ZFA:0000520
Parent terms: is a diencephalic white matter
Aspect: zebrafish anatomy

Genes expressed here (3):
- mpz (myelin protein zero): (Adult, immunohistochemistry) PMID:21452240
- kiss2 (kisspeptin 2): (Adult, immunohistochemistry) PMID:32470472
- cyp19a1b (cytochrome P450 family 19 subfamily A member 1b): (Adult, RNA in situ) PMID:15474538
